Organism: Homo sapiens
Source: Enrichr library Rummagene signatures
Set type: gene sets mined from supplementary tables of open-access papers
Resource: https://rummagene.com/

Labelled up (13):
PSMC2, CENPF, PRSS23, FTL, GLIPR1, IGFBP2, EBPL, TKT, SPP1, TFPI, MFSD11, RPS3, S100A10

Gene set: PMC10156167-elife-86206-supp4.xlsx-Initial Screen CM TNNT2-Up-Regulated Genes
Study: PMC10156167
